Organism: Mus musculus
Source: miEAA, GO Annotations mature

microRNAs (2):
- mmu-miR-34a-5p
- mmu-miR-200b-3p

microRNA set: regulation of cell cycle (GO:0051726)
